GO term: behavioral response to ether
Species: Drosophila melanogaster
Database: Gene Ontology annotations
Description: Any process that results in a change in the behavior of an organism as a result of an ether stimulus.
Identifier: GO:0048150
Synonyms: behavioural response to ether
Parent terms: is a adult behavior; part of response to ether
Aspect: biological process
Evidence codes: NAS non-traceable author statement

Genes annotated directly (2):
- eag (ether a go-go): involved in, NAS PMID:11715043
- Sh (Shaker): involved in, NAS PMID:11715043
